Q lineage variant
Caenorhabditis elegans, WormBase phenotype annotations

The descendants of Q L or QR cells exhibit altered developmental programs compared to their counterparts in control animals.

Identifier: WBPhenotype:0000829
Parent terms: is a cell physiology phenotype; is a postembryonic cell lineage variant

Genes whose perturbation gives this phenotype (5):
- ham-1 (Stork-head box protein ham-1): (allele) WBPaper00044057
- egl-46 (Transcription factor egl-46): (allele) WBPaper00001133; (allele) WBPaper00044057
- unc-86 (Transcription factor unc-86): (allele) WBPaper00000502
- egl-13 (HMG box domain-containing protein;Transcription factor egl-13): (allele) WBPaper00044057
- egl-44 (TEA domain-containing protein;Transcription enhancer factor-like protein egl-44): (allele) WBPaper00044057
